Disease: ovarian hyperstimulation syndrome
Species: Homo sapiens
Database: Alliance of Genome Resources disease annotations
Description: An ovarian disease that is characterized by cystic enlargement of the ovaries and a fluid shift from the intravascular to the third space and has symptom abdominal pain, has symptom nausea and has symptom vomiting. This disease is an iatrogenic complication of assisted reproduction technology.
Identifier: DOID:5425
Synonyms: OHSS; ovarian hyperstimulation syndrome, familial gestational spontaneous; ovarian hyperstimulation syndromes; ovarian response to FSH stimulation; secondary Meig's syndrome
Parent terms: is a ovarian disease; is a syndrome
Evidence codes: IAGP association of genotype and phenotype; IDA direct assay; IEA electronic annotation; IEP expression pattern

Associated genes (9):
- IL6 (interleukin 6): marker, IEP PMID:9322101
- F3 (coagulation factor III, tissue factor): marker, IEP PMID:12695751
- DRD2 (dopamine receptor D2): implicated via orthology, IEA based on Drd2 (Rno)
- VEGFA (vascular endothelial growth factor A): implicated via orthology, IEA based on Vegfa (Rno)
- KDR (kinase insert domain receptor): marker via orthology, IEA based on Kdr (Rno)
- TFPI (tissue factor pathway inhibitor): marker, IEP PMID:12695751
- SERPINF1 (serpin family F member 1): implicated, IDA PMID:23295464
- FSHR (follicle stimulating hormone receptor): implicated, IAGP PMID:12930928; IAGP
- NR1H3 (nuclear receptor subfamily 1 group H member 3): implicated via orthology, IEA based on Nr1h3 (Mmu)
